descending aorta development
Macaca mulatta, Gene Ontology annotations

The progression of the descending aorta over time, from its initial formation to the mature structure. The descending aorta is the portion of the aorta in a two-pass circulatory system from the arch of aorta to the point where it divides into the common iliac arteries. In a two-pass circulatory system blood passes twice through the heart to supply the body once.

Identifier: GO:0035906
Parent terms: is a animal gross anatomical part developmental process; part of aorta development
Aspect: biological process
Evidence codes: IEA electronic annotation

Genes annotated directly (1):
- CHRD (chordin): involved in, IEA
